Gene list: mammary gland epithelial cell differentiation
Species: Homo sapiens
Database: Harmonizome dataset GO Biological Process Annotations 2025
Description: The process in which a relatively unspecialized epithelial cell becomes a more specialized epithelial cell of the mammary gland. (Gene Ontology, GO_0060644)
Link: http://amigo.geneontology.org/amigo/term/GO:0060644
Set type: biological process
Association: gene-biological process associations from curated gene annotations
Measurement: association by literature curation

Genes (8):
AKT1, LATS1, AKT2, ERBB4, ID2, ZNF703, IRF6, FOXB1
